Organism: Danio rerio
Source: FishEnrichr library GO Biological Process 2018
Set type: genes annotated to a Gene Ontology biological process

Genes (31):
tbxta, creb1a, ptpn11a, dcn, nphp4, zeb2b, wnt5b, swap70b, ppp1cbl, eaf2, tpbg1b, mpzl1l, ppp1cb, klhl12, dvl2, glis2b, akap12b, vangl2, tmem67, hdac1, ryk, bbs1, eaf1, zeb2a, ppp1r12a,
tax1bp3, dvl3a, wnt11, gpc4, pigp, tbx16

Gene set: convergent extension involved in axis elongation (GO:0060028)
